# trigeminal nerve structural organization

Organism: Homo sapiens
Source: Harmonizome dataset GO Biological Process Annotations 2015
Set type: biological process

The process that contributes to the act of creating the structural organization of the oculomotor nerve. This process pertains to the physical shaping of a rudimentary structure. The trigeminal nerve is composed of three large branches. They are the ophthalmic (V1, sensory), maxillary (V2, sensory) and mandibular (V3, motor and sensory) branches. The sensory ophthalmic branch travels through the superior orbital fissure and passes through the orbit to reach the skin of the forehead and top of the head. The maxillary nerve contains sensory branches that reach the pterygopalatine fossa via the inferior orbital fissure (face, cheek and upper teeth) and pterygopalatine canal (soft and hard palate, nasal cavity and pharynx). The motor part of the mandibular branch is distributed to the muscles of mastication, the mylohyoid muscle and the anterior belly of the digastric. The mandibular nerve also innervates the tensor veli palatini and tensor tympani muscles. The sensory part of the mandibular nerve is composed of branches that carry general sensory information from the mucous membranes of the mouth and cheek, anterior two-thirds of the tongue, lower teeth, skin of the lower jaw, side of the head and scalp and meninges of the anterior and middle cranial fossae. (Gene Ontology, GO_0021637)

Genes (5):
- NRP1 (neuropilin 1)
- PLXNA3 (plexin A3)
- PLXNA4 (plexin A4)
- SEMA3A (semaphorin 3A)
- SEMA3F (semaphorin 3F)

Link: http://amigo.geneontology.org/amigo/term/GO:0021637
